Organism: Homo sapiens
Source: Gene Ontology annotations
Aspect: biological process
Evidence codes: IEA electronic annotation; ISS sequence or structural similarity

Genes annotated directly (2):
- KIF16B (kinesin family member 16B): involved in, ISS
- ATOH8 (atonal bHLH transcription factor 8): involved in, ISS; IEA

Genes annotated directly: involved in, IEA (5):
ITGA5, ITGA8, ITGAV, ITGB5, NODAL

Further genes annotated to more specific terms (72):
ITGA7, LAMA3, FGFR2, CDC73, MMP15, COL4A2, ITGA2, MESP2, MMP9, MMP14, ITGA4, ITGA3, DUSP1, RTF1, PAX2, ITGB1, ITGB3, COL11A1, EYA2, KLF4, POU5F1, GSC-DT, SNAI1, COL7A1, ITGB4,
NANOG, LHX1, COL8A1, FOXC1, SOX17, MIXL1, BMPR2, LEO1, HMGA2, SETD2, SIX2, SMAD2, TBX20, COL6A1, VTN, LAMB1, TAF10, MSGN1, TBXT, BRD3, LAMB3, SOX7, CRB2, SOX2, MIR145,
EOMES, KDM6B, DUSP2, APELA, MESP1, DUSP4, BMP4, HOXA11, AHDC1, TBX19, CTR9, INHBA, TRIM15, MMP2, FN1, MMP8, WLS, COL12A1, ITGB2, SCX, PAF1, DUSP5

GO term: formation of primary germ layer
The formation of the ectoderm, mesoderm and endoderm during gastrulation.
Identifier: GO:0001704
Parent terms: is a anatomical structure formation involved in morphogenesis; part of gastrulation
Child terms with annotated genes: ectoderm formation (1); endoderm formation (46); mesoderm formation (34); cell fate commitment involved in formation of primary germ layer (16)
